# developing

Organism: Homo sapiens
Source: Harmonizome dataset GeneRIF Biological Term Annotations
Set type: biological term
Association: gene-biological term associations from literature-supported statements describing functions of genes
Measurement: association by literature curation

Genes (859):
AAAS, ABCA1, ABCB1, ABCB11, ABCC11, ABCG1, ABCG2, ABL1, ABO, ACE, ACHE, ACTN3, ACVR2B, ACVRL1, ADAM10, ADAMTS13, ADCY6, ADCYAP1, ADGRL3, ADH1B, ADIPOQ, ADORA2A, ADRA1A, ADRA2A, ADRB1,
ADRB2, ADRB3, AFM, AGER, AGT, AGTR1, AGTR2, AHI1, AICDA, AIRE, AKAP12, AKAP9, AKR1C3, AKT1, ALDH1A1, ALDH2, ALK, ALOX12, ALOX15, ANGPT1, ANGPT2, ANXA7, APEX1, APOA1, APOA5,
APOB, APOC3, APOE, APOH, APOM, APP, AQP5, AR, ARC, ARHGAP1, ARMS2, ARVCF, ATM, ATP2A1, AURKA, AURKAIP1, B2M, BACE1, BAX, BCAM, BCHE, BCL2, BCL2L1, BCR, BDNF,
BIRC5, BLM, BMI1, BMP15, BMP2, BMP4, BMP6, BMPR2, BNIP1, BNIP3, BRAF, BRCA1, BRCA2, BRSK2, BST1, BTNL2, C1QA, C2, C3, C4B, CA2, CACNA1S, CALCA, CANX, CAPN10,
CARD8, CASP1, CASP12, CASP3, CASP6, CASP8, CAVIN3, CBR1, CCL11, CCL2, CCL24, CCL26, CCL3L1, CCL5, CCM2, CCN2, CCN3, CCNA1, CCNB3, CCND1, CCND2, CCR5, CD14, CD209, CD24,
CD274, CD28, CD34, CD36, CD40, CD40LG, CD44, CD55, CDA, CDC20, CDC42, CDH1, CDHR5, CDK16, CDK4, CDKN1A, CDKN1B, CDKN2A, CDKN2B-AS1, CEACAM1, CETP, CFB, CFH, CFHR1, CFHR3,
CFI, CFTR, CHAT, CHEK2, CHGA, CHRDL1, CHRDL2, CHRFAM7A, CHRM1, CHRNA3, CHRNA5, CHRNA7, CHRNB4, CIB1, CIITA, CKM, CLCN7, CLDN1, CLDN18, CLDN3, CLDN4, CLDN5, CLDN7, CLOCK, CLU,
CNDP1, CNR1, COL11A2, COL18A1, COL1A1, COL2A1, COL5A2, COL9A2, COL9A3, COMT, CPB2, CPT1A, CR1, CR2, CREBBP, CRELD1, CRHR2, CRK, CRKL, CRP, CRTC2, CSF1, CSF1R, CST3, CSTA,
CTLA4, CTNNB1, CTNNBL1, CTSD, CUBN, CXCL12, CXCL8, CXCR2, CXCR4, CYBA, CYP11B2, CYP19A1, CYP1A1, CYP1A2, CYP1B1, CYP27B1, CYP2A6, CYP2C19, CYP2C8, CYP2C9, CYP2D6, CYP2E1, CYP2J2, CYP2R1, CYP3A4,
CYP3A5, DBI, DCN, DCX, DDX5, DEPDC1B, DES, DIO3, DISC1, DKC1, DLC1, DLG4, DLGAP3, DLL1, DNER, DNMT3B, DNMT3L, DPYD, DRAXIN, DRD2, DRD4, DRD5, DSCAM, DYRK1A, E2F3,
EDN1, EEA1, EGF, EGFR, EGR1, EHD3, EIF4E, ELP6, ENDOG, EOMES, EPAS1, EPCAM, EPHX1, EPHX2, EPO, ERBB2, ERBB3, ERBB4, ERCC1, ERCC2, ERCC4, ERCC5, ESR1, ESR2, F2,
F3, F5, FAM162A, FANCA, FANCC, FAS, FASLG, FASN, FBN3, FBXO31, FCGR3A, FECH, FGB, FGF1, FGF2, FGFR1, FGFR2, FH, FKBP4, FLG, FMR1, FN1, FOLH1, FOXL2, FOXM1,
FOXP2, FOXP3, FPR1, FREM3, FRMD7, FTO, FUS, GAB2, GADD45A, GATA3, GATA4, GBA1, GCK, GDF9, GDNF, GEMIN2, GFAP, GGH, GGT1, GHRL, GIGYF2, GJA1, GJB1, GJB2, GLDN,
GLI1, GMNN, GNB3, GPC3, GPER1, GPT, GPX1, GRIA1, GRIN3A, GRM7, GRN, GSK3B, GSN, GSTA1, GSTM1, GSTM2, GSTM3, GSTM4, GSTO1, GSTO2, GSTP1, GSTT1, H19, H2AX, HDC,
HFE, HGF, HIF1A, HIF3A, HK2, HLA-A, HLA-B, HLA-C, HLA-DQA1, HLA-DQB1, HLA-DRB1, HLA-G, HMGA2, HMOX1, HNF1B, HNF4A, HOXA10, HOXA11, HOXB13, HOXB2, HOXB4, HOXD13, HP, HPN, HPSE,
HRAS, HRH3, HSD11B2, HSD17B1, HSD17B2, HSPA1B, HSPA5, HSPA9, HTR1A, HTR2A, HTR2C, HTR3A, HTR3B, ICAM1, IDH2, IDO1, IFNG, IFNGR1, IFNL3, IGF1, IGF1R, IGF2, IGF2BP2, IGF2BP3, IGFBP1,
IGFBP3, IL10, IL12RB2, IL13, IL13RA1, IL13RA2, IL16, IL17A, IL17F, IL18, IL1A, IL1B, IL1RN, IL2, IL21, IL23R, IL27, IL2RA, IL33, IL34, IL4, IL4R, IL6, IL6R, INS,
INSR, IRF7, IRS1, IRS2, ISYNA1, ITGA4, ITGA8, ITGB3, JAG1, JAK2, JMJD6, KCNH1, KCNH2, KCNJ11, KCNJ3, KCNMB4, KDR, KIF18A, KIF21A, KIF5A, KIR2DL3, KIT, KLK1, KLK3, KLRB1,
KMT5A, KRAS, KRT19, L1RE1, LAMA2, LAMA3, LAMA5, LBP, LCE3B, LCE3C, LEF1, LEP, LEPR, LGI4, LGR5, LHB, LHCGR, LIG4, LINGO1, LINGO2, LIPC, LMO1, LMO4, LMX1A, LMX1B,
LOXL1, LPL, LRP1, LRP5, LRP6, LRP8, LRRK2, LSP1, LTA, MAGI1, MAOA, MAOB, MAP2K5, MAPKAP1, MAPT, MASP2, MBL2, MC1R, MCAM, MDK, MDM2, MECP2, MEF2A, MEF2C, MEIS1,
MET, MGP, MICA, MIF, MIP, MIR126, MIR129-1, MIR129-2, MIR137, MIR146A, MIR149, MIR21, MIR214, MIR217, MIR383, MIR502, MKI67, MLH1, MLH3, MMP1, MMP12, MMP13, MMP14, MMP2, MMP20,
MMP3, MMP8, MMP9, MOG, MPO, MS4A2, MSH2, MSH5, MSX1, MSX2, MT-ND1, MTHFR, MTNR1A, MTNR1B, MTOR, MTTP, MUTYH, MYBBP1A, MYBL2, MYBPC3, MYC, MYH3, MYH9, MYLK, MYO7A,
MYO9B, MYOC, NAT1, NAT2, NBN, NCF1, NCOA3, NCS1, NDN, NEDD8, NEDD9, NEFH, NELFE, NES, NEWENTRY, NF2, NFASC, NFE2L2, NFKB1, NFKBIA, NGF, NHEJ1, NHLH1, NID1, NID2,
NKX2-5, NLRP3, NNMT, NOD1, NOD2, NOS1, NOS2, NOS3, NOTCH3, NOTCH4, NPAS3, NPPA, NPPB, NQO1, NR1H2, NR1H3, NR1I3, NR3C1, NRG1, NRG3, NRTN, NTF3, NTF4, NTN1, NTRK1,
NTRK2, NUMA1, OGG1, OLIG2, OPA1, OTC, OTX2, P2RX7, PAFAH1B1, PAK1, PALB2, PAX6, PCDH1, PCGF2, PDYN, PECAM1, PEMT, PF4, PGR, PHOX2B, PI3, PIGP, PIK3CA, PINK1, PITX2,
PITX3, PKD1L2, PLA2G7, PLA2R1, PLCD3, PLCE1, PLD6, PNPLA3, PON1, POU2AF1, POU3F2, POU5F1, PPARA, PPARD, PPARG, PRF1, PRKAR1A, PRKCZ, PRKN, PRMT5, PRNP, PROCR, PSEN1, PSEN2, PTEN,
PTF1A, PTGS1, PTGS2, PTHLH, PTPN11, PTPN22, PTPRS, RAD51, RAD51C, RAD9A, RALBP1, RARA, RARB, RASGRP4, RB1, RB1CC1, RBP4, RELA, REN, RENBP, RET, RFC1, RGMA, RGS2, RGS5,
RHOA, ROBO3, ROCK1, ROCK2, RPS6KA1, RPS6KA2, RPS6KB1, RPS6KB2, RS1, RTN4R, RUNX1, RUNX2, RXRA, S1PR1, S1PR3, SAA1, SALL1, SART1, SATB2, SCARB1, SCN4A, SDCBP, SDHB, SDHD, SELE,
SELENOS, SELP, SEMA4D, SERPINA1, SERPINA12, SERPINA3, SERPINA4, SERPINB6, SERPINE1, SERPING1, SFTPD, SHBG, SHH, SHOX, SHOX2, SIGMAR1, SKIC2, SLC12A2, SLC12A5, SLC14A2, SLC16A2, SLC18A2, SLC1A1, SLC1A2, SLC23A2,
SLC25A15, SLC30A8, SLC38A2, SLC39A4, SLC6A3, SLC6A4, SLCO1B1, SMAD3, SMAD6, SMAD7, SMN2, SMURF1, SMYD3, SNCA, SNCB, SNCG, SOCS1, SOCS3, SOD1, SOD2, SOD3, SORL1, SOS1, SOST, SOX10,
SOX17, SOX2, SOX9, SP1, SP110, SPARC, SPINK1, SPON1, SPP1, SPRY1, SPRY4, SREBF1, STAT4, STK11, STMN2, STS, SUDS3, SULF1, SULT1A1, SYNGAP1, TAP1, TAP2, TARDBP, TBX1, TBX19,
TCF3, TCF7L2, TERT, TF, TFAM, TFAP2A, TFF3, TGFB1, TGFB2, TGFB3, TGFBR1, TGFBR2, TIMP1, TIMP2, TIMP3, TIRAP, TLR1, TLR10, TLR2, TLR4, TLR6, TLR9, TLX2, TNC, TNF,
TNFAIP3, TNFRSF1B, TNFRSF8, TNFSF11, TNFSF15, TNNI3, TOLLIP, TOMM40, TP53, TP73, TPH1, TPMT, TPO, TPPP, TRAF1, TRMU, TRPM5, TRPV1, TSHR, TSKU, TTC21B, TTF1, TUBA8, TUG1, TWIST1,
TYMS, UBE2E3, UCP1, UCP2, UGT1A1, UGT1A6, USF1, USP17L9P, USP21, VAV1, VCAM1, VCAN, VDR, VEGFA, VEGFC, VLDLR, VWF, WAS, WDR77, WNT1, WNT4, WRN, WT1, WWOX, XIAP,
XPA, XPC, XRCC1, XRCC3, XRCC4, XRCC5, ZBTB16, ZEB2, ZFPM2
